Phenotype: utilization of carbon source: absent (sodium citrate)
Species: Candida albicans SC5314
Database: Candida Genome Database phenotype annotations
Parent terms: is a utilization of carbon source: absent

Genes whose perturbation gives this phenotype (1):
- MCU1 (Mcu1p): null, homozygous diploid, classical genetics, YNB medium at 37 deg PMID:25626172
